Gene set: Myopathy
Species: Homo sapiens
Database: Harmonizome dataset ClinVar Gene-Phenotype Associations 2025
Description: A muscular disease in which the muscle fibers do not function resulting in muscular weakness. (Experimental Factor Ontology, EFO_0004145)
Link: https://www.ncbi.nlm.nih.gov/medgen/10135
Set type: phenotype
Association: gene-phenotype associations by crowd-sourced curation
Measurement: genetic association by literature curation

Genes (50):
- ACADVL (acyl-CoA dehydrogenase very long chain)
- ACTN2 (actinin alpha 2)
- ADSS1 (adenylosuccinate synthase 1)
- ALG14 (ALG14 UDP-N-acetylglucosaminyltransferase subunit)
- ANO5 (anoctamin 5)
- ARHGEF10 (Rho guanine nucleotide exchange factor 10)
- BIN1 (bridging integrator 1)
- CAPN3 (calpain 3)
- CASQ1 (calsequestrin 1)
- CAV3 (caveolin 3)
- CFH (complement factor H)
- CLCN1 (chloride voltage-gated channel 1)
- COL6A1 (collagen type VI alpha 1 chain)
- COL6A3 (collagen type VI alpha 3 chain)
- CPT2 (carnitine palmitoyltransferase 2)
- DAG1 (dystroglycan 1)
- DNM1L (dynamin 1L)
- DNM2 (dynamin 2)
- DYNC1H1 (dynein cytoplasmic 1 heavy chain 1)
- FBN1 (fibrillin 1)
- FKRP (fukutin related protein)
- FLAD1 (flavin adenine dinucleotide synthetase 1)
- FLNA (filamin A)
- FXR1 (FMR1 autosomal homolog 1)
- GAA (alpha glucosidase)
- GNE (glucosamine (UDP-N-acetyl)-2-epimerase/N-acetylmannosamine kinase)
- HRAS (HRas proto-oncogene, GTPase)
- HSPB8 (heat shock protein family B (small) member 8)
- ISCU (iron-sulfur cluster assembly enzyme)
- MAP3K20 (mitogen-activated protein kinase kinase kinase 20)
- MTMR3 (myotubularin related protein 3)
- MYBPC1 (myosin binding protein C1)
- MYH2 (myosin heavy chain 2)
- MYH7 (myosin heavy chain 7)
- MYL2 (myosin light chain 2)
- NF1 (neurofibromin 1)
- ORAI1 (ORAI calcium release-activated calcium modulator 1)
- PAX7 (paired box 7)
- PLEC (plectin)
- PUS1 (pseudouridine synthase 1)
- RAPSN (receptor associated protein of the synapse)
- RYR1 (ryanodine receptor 1)
- SCN4A (sodium voltage-gated channel alpha subunit 4)
- SPEG (striated muscle enriched protein kinase)
- SQSTM1 (sequestosome 1)
- STIM1 (stromal interaction molecule 1)
- TRIM32 (tripartite motif containing 32)
- TTR (transthyretin)
- UNC45B (unc-45 myosin chaperone B)
- YARS2 (tyrosyl-tRNA synthetase 2)
